PEX26
Homo sapiens, Harmonizome dataset Pathway Commons Protein-Protein Interactions

peroxisomal biogenesis factor 26. This gene belongs to the peroxin-26 gene family. It is probably required for protein import into peroxisomes. It anchors PEX1 and PEX6 to peroxisome membranes, possibly to form heteromeric AAA ATPase complexes required for the import of proteins into peroxisomes. Defects in this gene are the cause of peroxisome biogenesis disorder complementation group 8 (PBD-CG8). PBD refers to a group of peroxisomal disorders arising from a failure of protein import into the peroxisomal membrane or matrix. The PBD group is comprised of four disorders: Zellweger syndrome (ZWS), neonatal adrenoleukodystrophy (NALD), infantile Refsum disease (IRD), and classical rhizomelic chondrodysplasia punctata (RCDP). Alternatively spliced transcript variants have been identified for this gene. [provided by RefSeq, Dec 2010] (NCBI Entrez Gene Database, 55670)

Link: http://www.ncbi.nlm.nih.gov/gene/55670
Set type: interacting protein
Association: protein-protein associations from low-throughput or high-throughput protein-protein interaction data
Measurement: association by data aggregation

Genes (9):
PEX3, PEX19, HNF4A, PEX1, PEX16, PEX6, ELAVL1, SUFU, UBC
